Organism: Mus musculus
Source: Gene Ontology annotations
Aspect: cellular component
Evidence codes: IBA biological aspect of ancestor; IDA direct assay; IEA electronic annotation; IPI physical interaction; ISO sequence orthology

Genes annotated directly (9):
- Mtpn (myotrophin): part of, IEA; ISO
- Capza1b: part of, IEA
- Capza3: part of, IEA; IBA
- Capzb: part of, IDA PMID:11604420; IPI with Capza2 PMID:19806181; IEA; IBA; 1 more
- Capza2: part of, IPI with Capzb PMID:19806181; IEA; IBA
- Add1 (adducin 1): part of, ISO
- Carmil2: part of, IDA PMID:23793062
- Add2 (adducin 2): part of, IEA; ISO
- Capza1: part of, IDA PMID:11604420; IEA; IBA; ISO

GO term: F-actin capping protein complex
A heterodimer consisting of alpha and beta subunits that binds to and caps the barbed ends of actin filaments, thereby regulating the polymerization of actin monomers but not severing actin filaments.
Identifier: GO:0008290
Parent terms: is a protein-containing complex; part of actin cytoskeleton
